# Vitamin C Related Norepinephrine Synthesis

Organism: Homo sapiens
Source: Enrichr library Elsevier Pathway Collection
Set type: genes taking part in a curated pathway
Resource: http://www.transgene.ru/disease-pathways/

Genes (17):
ACE ADRA1B ADRA1D ADRA2A ADRA2B ADRA2C ADRB1 ADRB2 ADRB3 AGT AGTR1 DBH EGR1 REN SLC23A1 SLC23A2 TH
